Prostate_Rothermund05_5genes
Homo sapiens, GeneSigDB

Table 2 Gene expression fold change in the LNCaP model treated with Casodex.

Tissue: Prostate
Study organism: Human
Platform: Custom cDNA Array
Source paper: PMID 15790403, Table21

Genes (4):
ACSL1 CCNG2 MME SPINT2
